microRNA set: mir-4679
Organism: Homo sapiens
Source: miEAA, miRBase Family precursor

microRNAs (2):
hsa-mir-4679-1, hsa-mir-4679-2
